organism metabolism processing variant
Caenorhabditis elegans, WormBase phenotype annotations

Variations in the chemical reactions and pathways, including anabolism and catabolism, by which living organisms transform chemical substances compared to control.

Identifier: WBPhenotype:0000027
Parent terms: is a organism homeostasis metabolism variant
Child terms with annotated genes: post translational processing variant (12); neurotransmitter metabolism variant (25); metabolic pathway variant (3751); acetylcholine levels variant (7); nonsense mRNA accumulation (113); GABA levels variant (2); lipid metabolism variant (804); enzyme activity variant (67); protein interaction variant (621); biogenic amine physiology variant (13); ATP levels variant (36); neuropeptide metabolism variant (2); energy expenditure variant (49); hormone metabolism variant (1); glycogen levels variant (2); glutathione levels variant (9); carbohydrate metabolism variant (4); hypersensitive to galactose (1); galactose metabolism variant (1); pheromone production variant (5); glucose intolerant (2); heme levels variant (1); diet response variant (36)
Further genes annotated only to more specific terms: 4365

Genes whose perturbation gives this phenotype (13):
- dys-1 (Dystrophin;Dystrophin-1): (allele) WBPaper00064747
- elpc-3 (Elongator complex protein 3): (allele) WBPaper00034713
- mmab-1 (Corrinoid adenosyltransferase MMAB): (RNAi) WBPaper00027754
- mmcm-1 (putative methylmalonyl-CoA mutase, mitochondrial): (RNAi) WBPaper00027754
- elpc-1 (Elongator complex protein 1): (allele) WBPaper00034713
- rars-1 (putative arginine--tRNA ligase, cytoplasmic): (allele) WBPaper00042176
- pcyt-1 (Putative choline-phosphate cytidylyltransferase;choline-phosphate cytidylyltransferase): (RNAi) WBPaper00031072
- cgt-3 (Ceramide glucosyltransferase 3): (RNAi) WBPaper00032934
- ldh-1 (L-lactate dehydrogenase): (RNAi) WBPaper00036166
- mmaa-1 (Methylmalonic aciduria type A homolog, mitochondrial): (RNAi) WBPaper00027754
- cept-1 (diacylglycerol cholinephosphotransferase): (RNAi) WBPaper00031072
- let-268 (Procollagen-lysine,2-oxoglutarate 5-dioxygenase): (RNAi) WBPaper00050718
- gpdh-3 (putative glycerol-3-phosphate dehydrogenase, mitochondrial): (RNAi) WBPaper00036166
